positive regulation of ovarian follicle development
Macaca mulatta, Gene Ontology annotations

Any process that activates or increases the frequency, rate or extent of ovarian follicle development.

Identifier: GO:2000386
Parent terms: is a positive regulation of developmental process; is a regulation of ovarian follicle development
Regulates: positively regulates ovarian follicle development
Aspect: biological process
Evidence codes: IEA electronic annotation

Genes annotated directly (2):
- RAC1 (Rac family small GTPase 1): involved in, IEA
- ZP3 (zona pellucida glycoprotein 3): involved in, IEA
